Organism: Homo sapiens
Source: Harmonizome dataset Biocarta Pathways
Set type: pathway
Association: protein-pathway associations from curated pathways
Measurement: association by literature curation

Genes (31):
TLN1 CAPN1 ACTN2 PXN ACTA1 ACTN4 ACTN1 ITGA1 MAPK1 VCL ZYX ITGB1 DIAPH1 CSK TNS1 PIK3R1 MYLK ACTN3 SRC MLC1 MAP2K1 RHOA GSN PTK2 PIK3CA
MAPK3 PFN1 PLCG1 ARHGAP5 ROCK1 BCAR1

Set: erk and pi-3 kinase are necessary for collagen binding in corneal epithelia
Link: http://cgap.nci.nih.gov/Pathways/BioCarta/h_ecmPathway
